HDAC3
Homo sapiens, Harmonizome dataset NURSA Protein-Protein Interactions

histone deacetylase 3. Histones play a critical role in transcriptional regulation, cell cycle progression, and developmental events. Histone acetylation/deacetylation alters chromosome structure and affects transcription factor access to DNA. The protein encoded by this gene belongs to the histone deacetylase/acuc/apha family. It has histone deacetylase activity and represses transcription when tethered to a promoter. It may participate in the regulation of transcription through its binding with the zinc-finger transcription factor YY1. This protein can also down-regulate p53 function and thus modulate cell growth and apoptosis. This gene is regarded as a potential tumor suppressor gene. [provided by RefSeq, Jul 2008] (NCBI Entrez Gene Database, 8841)

Link: http://www.ncbi.nlm.nih.gov/gene/8841
Set type: interacting protein
Association: protein-protein associations by co-occurrence of proteins in complexes recovered using IP-MS
Measurement: protein complex by immuno-precipitation followed by mass spectrometry

Genes (2):
TBL1Y, NCOR1
